Curated gene-disease associations, Comparative Toxicogenomics Database
Organism: Homo sapiens

IMMUNODEFICIENCY 40: DOCK2 (OMIM 616433)
IMMUNODEFICIENCY 42: RORC (OMIM 616622)
IMMUNODEFICIENCY 44: STAT2 (OMIM 616636)
IMMUNODEFICIENCY 45: IFNAR2 (OMIM 616669)
IMMUNODEFICIENCY 46: TFRC (OMIM 616740)
IMMUNODEFICIENCY 47: ATP6AP1 (OMIM 300972)
IMMUNODEFICIENCY 48: ZAP70 (OMIM 269840)
IMMUNODEFICIENCY 49, SEVERE COMBINED: BCL11B (OMIM 617237)
IMMUNODEFICIENCY 50: MSN (OMIM 300988)
IMMUNODEFICIENCY 51: IL17RA (OMIM 613953)
IMMUNODEFICIENCY 54: MCM4 (OMIM 609981)
IMMUNODEFICIENCY 56: IL21R (OMIM 615207)
IMMUNODEFICIENCY 7: TRAC (OMIM 615387)
IMMUNODEFICIENCY 8 WITH LYMPHOPROLIFERATION: CORO1A (OMIM 615401)
IMMUNODEFICIENCY 90 WITH ENCEPHALOPATHY, FUNCTIONAL HYPOSPLENIA, AND HEPATIC DYSFUNCTION: FADD (OMIM 613759)
IMMUNODEFICIENCY, COMMON VARIABLE, 8, WITH AUTOIMMUNITY: LRBA (OMIM 614700)
IMMUNODEFICIENCY, X-LINKED, WITH MAGNESIUM DEFECT, EPSTEIN-BARR VIRUS INFECTION, AND NEOPLASIA: MAGT1 (OMIM 300853)
IMMUNODEFICIENCY-CENTROMERIC INSTABILITY-FACIAL ANOMALIES SYNDROME 1: DNMT3B (PMID 15580563, 15952214, 17893117, 18029387, 18762900)
IMMUNODEFICIENCY-CENTROMERIC INSTABILITY-FACIAL ANOMALIES SYNDROME 2: ZBTB24 (OMIM 614069)
IMMUNODEFICIENCY-CENTROMERIC INSTABILITY-FACIAL ANOMALIES SYNDROME 3: CDCA7 (OMIM 616910)
IMMUNODEFICIENCY-CENTROMERIC INSTABILITY-FACIAL ANOMALIES SYNDROME 4: HELLS (OMIM 616911)
IMMUNOGLOBULIN KAPPA LIGHT CHAIN DEFICIENCY: IGKC (OMIM 614102)
IMMUNOSKELETAL DYSPLASIA WITH NEURODEVELOPMENTAL ABNORMALITIES: EXTL3 (OMIM 617425)
IMPAIRED INTELLECTUAL DEVELOPMENT AND DISTINCTIVE FACIAL FEATURES WITH OR WITHOUT CARDIAC DEFECTS: MED13L (OMIM 616789)
IMPAIRED INTELLECTUAL DEVELOPMENT, ANTERIOR MAXILLARY PROTRUSION, AND STRABISMUS: SOBP (OMIM 613671)
INFANTILE CEREBELLAR-RETINAL DEGENERATION: ACO2 (OMIM 614559)
INFANTILE LIVER FAILURE SYNDROME 1: LARS1 (OMIM 615438)
INFANTILE LIVER FAILURE SYNDROME 2: NBAS (OMIM 616483)
INFLAMMATORY SKIN AND BOWEL DISEASE, NEONATAL, 1: ADAM17 (OMIM 614328)
INTELLECTUAL DEVELOPMENTAL DISORDER WITH DYSMORPHIC FACIES, SEIZURES, AND DISTAL LIMB ANOMALIES: OTUD6B (OMIM 617452)
INTELLECTUAL DEVELOPMENTAL DISORDER WITH LANGUAGE IMPAIRMENT AND WITH OR WITHOUT AUTISTIC FEATURES: FOXP1 (OMIM 613670)
INTELLECTUAL DEVELOPMENTAL DISORDER WITH PERSISTENCE OF FETAL HEMOGLOBIN: BCL11A (OMIM 617101)
INTELLECTUAL DEVELOPMENTAL DISORDER, AUTOSOMAL DOMINANT 10: CACNG2 (OMIM 614256)
INTELLECTUAL DEVELOPMENTAL DISORDER, AUTOSOMAL DOMINANT 21: CTCF (OMIM 615502)
INTELLECTUAL DEVELOPMENTAL DISORDER, AUTOSOMAL DOMINANT 22: ZBTB18 (OMIM 612337)
INTELLECTUAL DEVELOPMENTAL DISORDER, AUTOSOMAL DOMINANT 23: SETD5 (OMIM 615761)
INTELLECTUAL DEVELOPMENTAL DISORDER, AUTOSOMAL DOMINANT 26: AUTS2 (OMIM 615834)
INTELLECTUAL DEVELOPMENTAL DISORDER, AUTOSOMAL DOMINANT 29: SETBP1 (OMIM 616078)
INTELLECTUAL DEVELOPMENTAL DISORDER, AUTOSOMAL DOMINANT 30, WITH SPEECH DELAY AND BEHAVIORAL ABNORMALITIES: ZMYND11 (OMIM 616083)
INTELLECTUAL DEVELOPMENTAL DISORDER, AUTOSOMAL DOMINANT 33: DPP6 (OMIM 616311)
